PD183307
Homo sapiens, Probes & Drugs

Targets (4):
- NGFG: biochemical pActivity 7.08
- PLAT (plasminogen activator, tissue type): biochemical pActivity 5.35
- PLAU (plasminogen activator, urokinase): biochemical pActivity 6.78
- PLG (plasminogen): biochemical pActivity 6.87
